Organism: Homo sapiens
Source: Probes & Drugs

Targets (11):
- F10 (coagulation factor X): biochemical pActivity 5.26
- F2 (coagulation factor II, thrombin): biochemical pActivity 6.75
- F3 (coagulation factor III, tissue factor): biochemical pActivity 9.15
- F7 (coagulation factor VII): biochemical pActivity 9.15
- F9 (coagulation factor IX): biochemical pActivity 4.47
- KLKB1 (kallikrein B1): biochemical pActivity 7.3
- NGFG: biochemical pActivity 5.72
- PROC (protein C, inactivator of coagulation factors Va and VIIIa): biochemical pActivity 7.39
- PRSS1 (serine protease 1): biochemical pActivity 7.24
- PRSS2 (serine protease 2): biochemical pActivity 7.24
- PRSS3 (serine protease 3): biochemical pActivity 7.24

Compound: PD128399
